Organism: Homo sapiens
Source: ChEA3 tissue library, ovary
Content: genes co-expressed with the factor in samples of this tissue

Co-expressed genes (300):
OR8I2, OR4A15, OR4S2, OR5AQ1P, OR4A5, OR5G5P, OR4C15, TRIM53AP, TRIM49D1, OR9M1P, OR5D13, OR5M1, OR4A16, OR9G4, OR5D16, FADS2B, OR5D17P, OR9I1, OOSP1, OR4C46, RP11-566K19.8, OR5L2, TRIM48, OR5J2, OR5BB1P,
AC073464.11, OR9I3P, OR5G1P, SLC17A6, CARD17P, RP11-72M10.5, OR4A4P, OR5AK2, OR4K4P, FAM90A15, TRIM53BP, FAM90A23, CT47A12, RP11-51L5.3, OR4K17, RP11-368M16.3, TRIM49D2, PDC, CASP12, OR5M5P, GLYATL1P1, TRIM64B, TRIM77, CA10, FAM90A24,
MBD3L3, ANKRD20A17P, RP11-755J8.1, TBC1D3P2, OR8U1, OR4D8P, RP11-754I20.1, TEX28, BP-2189O9.2, AGAP4, OR8J1, OR5B17, OR4P4, PRAMEF11, RP11-313I2.10, POTEB3, RP11-96F8.1, RP11-358N4.6, OR5M4P, AC079355.1, UBTFL1, OR10G6, TRIM51BP, ANKRD20A8P, TRIM64DP,
TRIM64FP, OR52A4P, RP11-72M10.2, MCF2, CTD-2313N18.8, OR8D1, SLC9B1P3, UBTFL3, ANKFN1, OR2T5, POTEG, OR4C7P, ASAH2, TAS2R16, RP11-667F9.1, OR5B21, DEFB105B, UBTFL2, UGT2B11, TRIM51, OR10W1, RGPD1, OR2T3, MS4A13, OR5K4,
POTEJ, NPSR1, AC068279.3, RP11-144A16.3, SPATA31A1, RP11-1378G18.1, OR4D11, ABCA10, OR8H3, OR8K1, OR5B2, DLG2, ZNG1F, ANKRD20A3P, OR4D10, RP11-626K17.5, CUBNP3, ANKRD20A9P, CASP1P2, MBD3L5, SLC9B1P2, AC093642.5, ZNF658, RGPD4, DEFB128,
OR5I1, RP11-527L4.9, CNTNAP3, TRAV14DV4, GOLGA6L6, MUC7, FBXO47, CT47A6, TMIGD1, NXF2B, SPATA31A6, RP4-614C10.4, MROH9, RP11-45D17.1, BX072566.1, ZNF72BP, OR6K3, CC2D2B, ANKRD30A, SLC9B1P4, AMYP1, PTPN20, OR52N1, LRIT3, TMEM225,
CBLIF, UBTFL6, OR9K2, POTEC, CTBP2P1, AC006548.19, MS4A12, OR10D3, ANKRD20A4P, OR10K1, OR4K5, CH17-260O16.1, KRT28, CSN2, POTEB2, SPATA31A3, ELAVL4, FRMD7, SLC9C1, RPL31P57, OR13C5, BMS1P15, TNNI3K, OR10A4, ANKRD20A1,
NXPE4, CH17-13I23.1, RGPD5, KRABD5P1, ADGRG4, TRIM51G, MGAM2, MS4A18, OR10K2, TMEM244, MYH15, LRTM3, HNRNPA3P4, NPIPA1, HFM1, RP4-614C10.3, CTD-2314B22.2, RAD51AP2, FAM106DP, MORC1, PLET1, OR2M1P, GRXCR1, SPMIP7, BMS1P16,
POTEH, IGKV2-26, RP11-529A4.10, OR1N2, ASIC5, TPTE2, ADH5P4, RP11-294C11.11, PPP1R3A, MGAT4D, SMR3A, HEPHL1, RP11-403I13.4, BMS1P13, GSTA12P, BCLAF1P2, OR13C2, GOLGA8DP, PRAMEF25, TRIM49, KRTAP21-2, HSF5, GYPB, OR4Q3, UGT2B25P,
IGKV2D-26, OR5AS1, KRTAP19-1, C2orf78, UBE2Q2P1, REXO1L6P, AC079395.1, OR2M3, OR52B4, SPATA31D5P, KRTAP21-1, AC104389.32, SLC25A31, SLFN14, UGT2B28, MYO1H, DEFB109A, MTCO3P23, SPATA31D4, CR848007.2, LPA, GUCY2F, SULT1C3, NF1P2, LRRC37A4P,
OR5AK1P, OR14C36, TRIM77BP, CUBNP1, OR4D6, RP11-345J4.1, NXPH1, DEFB107B, WDR64, RPL23AP45, BMS1P4, OR5AZ1P, NHLH2, GSTA6P, KRTAP9-2, UGT2B24P, REG1B, PDE6C, CTC-471J1.10, CNTNAP5, SLC9C2, PPIP5K1, OR9G3P, GTF2IP3, NBPF25P,
KLHL1, OR10J4, AC243756.1, RP11-294C11.1, OR6K2, FOXD4L5, OR4C16, OR4K11P, FSHB, OR4A47, RGPD3, MUC17, NF1P1, AC083899.3, SLCO6A1, PNLIPRP3, GNAT3, OR10J1, RP11-526D8.7, LRRC72, RP11-368J21.3, SLC22A24, OR2T2, ZPBP, BP-21264C1.1

Transcription factor: FOXD4L3 (forkhead box D4 like 3)
